Organism: Mus musculus
Source: miEAA, miRWalk GO mature

microRNAs (4):
- mmu-miR-301b-3p
- mmu-miR-297a-5p
- mmu-miR-181a-5p
- mmu-miR-340-5p

microRNA set: GO0032777 piccolo nua4 histone acetyltransferase complex
